Organism: Mus musculus
Source: MSigDB 2026.2.Mm, GO biological process

Members (12):
Cog3 Cux1 Cog5 Golga5 Cog8 Dop1b Dop1a Cog6 Cog7 Cog4 Cog2 Cog1

Gene list: GOBP_RETROGRADE_TRANSPORT_VESICLE_RECYCLING_WITHIN_GOLGI
retrograde transport, vesicle recycling within Golgi
Exact source: GO:0000301
